Organism: Homo sapiens
Source: miEAA, miRTarBase mature

microRNAs (23):
hsa-miR-1277-5p, hsa-miR-190a-3p, hsa-miR-1914-5p, hsa-miR-192-5p, hsa-miR-223-5p, hsa-miR-31-5p, hsa-miR-378a-3p, hsa-miR-4263, hsa-miR-4799-5p, hsa-miR-489-3p, hsa-miR-5011-5p, hsa-miR-511-3p, hsa-miR-514a-3p, hsa-miR-514b-3p, hsa-miR-551b-5p, hsa-miR-5580-3p, hsa-miR-574-5p, hsa-miR-576-5p, hsa-miR-579-3p, hsa-miR-664b-3p, hsa-miR-6867-5p, hsa-miR-7-5p, hsa-miR-760

microRNA set: NDFIP2
